GO0019228 regulation of action potential in neuron
Rattus norvegicus, miEAA, miRWalk GO mature

microRNAs (3):
- rno-miR-494-3p
- rno-miR-223-3p
- rno-miR-214-3p
